Organism: Homo sapiens
Source: Enrichr library Rummagene transcription factors
Set type: gene sets mined from supplementary tables of open-access papers
Resource: https://rummagene.com/

Genes (143):
ABHD2, ACAD8, ADAMTS1, ADGRG2, ADM, AFF3, ALDH1A1, ALDH1A3, ANXA2, ANXA2P2, ANXA2R, ASB9, ATP1A1, ATP1B1, ATP5F1D, BCL6, BHLHE40, BTG1, CBLL1, CBLL2, CCNO, CDC45, CEBPD, CEMIP, CMTM3,
CNKSR3, CRELD2, CXADR, CXCL10, DIPK1A, DPY19L2, DPY19L2P1, DPY19L2P2, EFNB2, ELL2, ELOVL5, ENTREP1, ERRFI1, FBP1, FICD, FZD8, GK5, GLUD1, GLUD2, HERC3, HES1, HK2, HMGCS2, HOMER2, HPGD,
HS6ST1, IDH1, IFRD1, IGFBP3, KCNQ3, KCTD12, KCTD3, KLK1, LRRFIP2, LTA4H, MAF, MAFB, MALT1, MAP1B, MSRB2, MT1X, MT2A, MYOF, NCALD, NCAPD3, NEFH, NETO1, NTN4, OPRK1, ORM1,
ORM2, OVGP1, PACSIN1, PDLIM3, PDZRN3, PFKFB4, PGC, PIK3C2A, PLEKHH1, PLPP1, PLPP3, PPFIA2, PPM1B, PPM1E, PRAG1, PRR15L, PTGER2, PTGES, PXMP2, RASD1, REEP1, REX1BD, REXO2, RGS10, RNF145,
RRM2, RUSC1, SEMA3C, SERPINA3, SLC26A3, SLC2A14, SLC2A3, SLC30A2, SLC44A3, SLC4A4, SLC4A7, SORD, ST6GAL1, ST6GALNAC1, STARD3NL, TACC2, THBS1, THOC5, THYN1, TMEFF2, TMEM106C, TMEM121B, TMEM45B, TMPRSS2, TPD52L1,
TRIM43, TRIM43B, TRIM49, TRIM49B, TRIM49C, TRIM49D1, TRIM49D2, TRIM51, TRIM51G, TRIM64, TRIM64B, TRIM64C, TRIM77, TTR, UAP1, VAV2, YIPF1, ZNF385B

Gene list: PMC4333416-supp Gku1375 nar-02461-x-2014-File012.xlsx-AR-reg Genes Imapcted By siPIAS-Symbol AR
Study: PMC4333416
